# positive regulation of growth

Organism: Caenorhabditis elegans
Source: Gene Ontology annotations
Aspect: biological process
Evidence codes: IGI genetic interaction

Any process that activates or increases the rate or extent of growth, the increase in size or mass of all or part of an organism.

Genes annotated directly (1):
- dss-1 (putative 26S proteasome complex subunit dss-1): involved in, IGI with SGD:S000007235 PMID:18471277

Further genes annotated to more specific terms (85):
- nhx-2 (Na(+)/H(+) exchanger protein 2)
- zag-1 (Zinc finger E-box-binding homeobox protein zag-1)
- egl-21 (Carboxypeptidase E)
- hse-5 (D-glucuronyl C5-epimerase)
- dpy-11 (Thioredoxin-related transmembrane protein 1)
- hst-2 (Heparan sulfate 2-O-sulfotransferase hst-2)
- sma-5 (Mitogen-activated protein kinase sma-5;Protein kinase domain-containing protein)
- rig-6 (Contactin rig-6)
- lon-1 (Protein lon-1;SCP domain-containing protein)
- phb-2 (Mitochondrial prohibitin complex protein 2)
- der-2 (Derlin-2)
- ets-4 (Transcription factor ets-4)
- ima-3 (Importin subunit alpha-3)
- dpy-18 (Prolyl 4-hydroxylase subunit alpha-1)
- spc-1 (Spectrin alpha chain)
- rbd-1 (RRM domain-containing protein)
- pmk-3 (Mitogen-activated protein kinase pmk-3;mitogen-activated protein kinase)
- fsn-1 (F-box/SPRY domain-containing protein 1)
- mel-26 (Protein maternal effect lethal 26;Protein roadkill)
- adt-2 (A disintegrin and metalloproteinase with thrombospondin motifs adt-2;Peptidase M12B domain-containing protein)
- sma-2 (Dwarfin sma-2;MH2 domain-containing protein)
- mkk-4 (MAP kinase kinase mkk-4)
- sma-6 (Serine/threonine-protein kinase receptor sma-6)
- dlk-1 (Mitogen-activated protein kinase kinase kinase dlk-1)
- unc-10 (Rab-3-interacting molecule unc-10)
- mboa-6 (Lysophospholipid acyltransferase 5)
- phb-1 (Mitochondrial prohibitin complex protein 1)
- dpy-1 (VWFA domain-containing protein)
- arr-1 (Beta-arrestin arr-1)
- grdn-1 (Girdin homolog)
- daf-2 (Insulin-like receptor subunit beta;Protein kinase domain-containing protein;receptor protein-tyrosine kinase)
- hlh-14 (Helix-loop-helix protein 14)
- rad-8 (Reticulon-4-interacting protein 1, mitochondrial)
- sma-4 (Dwarfin sma-4;MH2 domain-containing protein)
- unc-53 (Adapter protein unc-53;Calponin-homology (CH) domain-containing protein)
- cnnm-1 (Metal transporter cnnm-1)
- unc-44 (AO66 ankyrin;Ankyrin-2;Trans-sialidase;UNC-44;ZU5 domain-containing protein)
- daf-16 (Forkhead box protein O)
- mak-2 (MAP kinase-activated protein kinase mak-2)
- mca-3 (Calcium-transporting ATPase)
- lin-35 (Retinoblastoma-like protein homolog lin-35)
- kin-29 (Serine/threonine-protein kinase kin-29)
- sma-10 (Leucine-rich repeats and immunoglobulin-like domains protein sma-10)
- cebp-1 (CCAAT/enhancer-binding protein homolog 1)
- trr-1 (Transcription-associated protein 1)
- hpl-2 (Chromobox protein homolog hpl-2)
- mcd-1 (Modifier of cell death)
- mek-1 (Dual specificity mitogen-activated protein kinase kinase mek-1)
- nsun-1 (26S rRNA (cytosine-C(5))-methyltransferase nsun-1)
- cng-3 (Cyclic nucleotide-binding domain-containing protein)
- cnnm-3 (Metal transporter cnnm-3)
- daf-4 (Cell surface receptor daf-4;Serine/threonine-protein kinase receptor;receptor protein serine/threonine kinase)
- ncr-1 (NPC intracellular cholesterol transporter 1 homolog 1)
- sma-9 (Transcription factor sma-9)
- pde-2 (putative 3',5'-cyclic phosphodiesterase pde-2)
- umps-1 (Orotidine 5'-phosphate decarboxylase)
- daf-22 (Non-specific lipid-transfer protein-like 2)
- sam-4 (BLOC-1-related complex subunit 5)
- pept-1 (Peptide transporter family 1)
- egl-3 (Neuroendocrine convertase 2)
- gld-3 (Defective in germ line development protein 3)
- swsn-1 (SANT domain-containing protein;SWI/SNF complex subunit SMARCC2;SWIRM-assoc_1 domain-containing protein)
- grk-2 (G protein-coupled receptor kinase 2)
- bli-4 (Endoprotease bli-4)
- raga-1 (GTP-binding protein)
- sma-3 (Dwarfin sma-3)
- tsp-21 (Tetraspanin-21)
- aex-5 (Endoprotease aex-5)
- hpl-1 (Chromobox protein homolog hpl-1)
- unc-5 (Netrin receptor unc-5)
- tax-4 (Cyclic nucleotide-gated channel)
- sma-1 (Spectrin beta chain)
- wdr-23 (DDB1- and CUL4-associated factor 11 homolog)
- lrp-1 (Low-density lipoprotein receptor-related protein)
- unc-40 (Netrin receptor unc-40)
- dbl-1 (Protein dbl-1)
- mlk-1 (Mitogen-activated protein kinase kinase kinase mlk-1)
- clk-1 (NADPH-dependent 3-demethoxyubiquinone 3-hydroxylase, mitochondrial)
- drag-1 (Repulsive guidance molecule B homolog drag-1)
- let-653 (Protein let-653)
- unc-26 (Synaptojanin)
- nac-2 (Sodium-dependent high-affinity dicarboxylate transporter 2)
- kpc-1 (Furin-like protease kpc-1)
- unc-104 (Kinesin-like protein unc-104)
- dhs-28 (Ketoreductase domain-containing protein)

Identifier: GO:0045927
Synonyms: up regulation of growth; up-regulation of growth; upregulation of growth
Parent terms: is a regulation of growth; is a positive regulation of biological process
Regulates: positively regulates growth
Child terms with annotated genes: positive regulation of cell growth (20); positive regulation of growth rate (21); positive regulation of developmental growth (68)
